mitochondrial ATP synthesis coupled electron transport
Nakaseomyces glabratus CBS 138, Gene Ontology annotations

The transfer of electrons through a series of electron donors and acceptors, generating energy that is ultimately used for synthesis of ATP, as it occurs in the mitochondrial inner membrane or chloroplast thylakoid membrane.

Identifier: GO:0042775
Parent terms: is a ATP synthesis coupled electron transport
Child terms with annotated genes: mitochondrial electron transport, ubiquinol to cytochrome c (2); mitochondrial electron transport, cytochrome c to oxygen (7)
Aspect: biological process
Evidence codes: IEA electronic annotation; IMP mutant phenotype

Genes annotated directly (3):
- CYC1 (cytochrome c isoform 1): acts upstream of or within, IEA
- ATP22 (Atp22p): acts upstream of or within, IMP PMID:38242855
- ATP3 (F1F0 ATP synthase subunit gamma): acts upstream of or within, IMP PMID:38242855

Further genes annotated to more specific terms (9):
CAGL0G10153g, CAGL0I04136g, CAGL0L06204g, CAGL0M10549g, COX1, COX12, COX2, COX3, cytB
